engulfment of apoptotic cell (GO:0043652)
Caenorhabditis elegans, WormEnrichr library GO Biological Process GeneRIF

Set type: genes linked to the term through PubMed papers that mention both

Genes (35):
ced-8, ced-1, ttr-52, dyn-1, mtm-1, gsk-3, tat-1, wah-1, ced-12, lst-4, rab-7, vps-18, ina-1, pdr-1, psr-1, atg-18, nrf-5, ced-7, cpl-1, mom-5, srgp-1, ced-5, arl-8, rab-5, apr-1,
tbc-2, chc-1, sand-1, epn-1, src-1, sli-1, ced-10, ced-2, cdc-42, pat-2
